Organism: Homo sapiens
Source: Harmonizome dataset COSMIC Cell Line Gene CNV Profiles
Set type: cell line
Association: gene-cell line associations by copy number variation of gene across cell lines
Measurement: copy number variation by microarray

Low copy number (2):
- AADAC (arylacetamide deacetylase)
- MIR548H2 (microRNA 548h-2)

Gene set: CHSA0011
cell line derived from -666 (Catalogue of Somatic Mutations In Cancer)
